GO term: calcium ion export across plasma membrane
Species: Gallus gallus
Database: Gene Ontology annotations
Description: The directed movement of calcium ions from inside of a cell, across the plasma membrane and into the extracellular region.
Identifier: GO:1990034
Synonyms: calcium ion efflux from cell; calcium ion export from cell
Parent terms: is a calcium ion transmembrane transport; is a export across plasma membrane
Aspect: biological process
Evidence codes: IBA biological aspect of ancestor; IEA electronic annotation

Genes annotated directly (4):
- COX16 (COX16, cytochrome c oxidase assembly homolog): involved in, IBA
- SLC24A4 (solute carrier family 24 member 4): involved in, IEA
- SLC35G1 (solute carrier family 35 member G1): involved in, IBA; IEA
- SLC8A2 (solute carrier family 8 member A2): involved in, IBA; IEA
